Organism: Drosophila melanogaster
Source: FlyEnrichr library GO Biological Process GeneRIF
Set type: genes linked to the term through PubMed papers that mention both

Genes (17):
- IKKepsilon (I-kappaB kinase epsilon)
- Syx1A (Syntaxin 1A)
- numb (numb)
- temp (tempura)
- gish (gilgamesh)
- fz (frizzled)
- Icmt (Isoprenylcysteine carboxyl methyltransferase)
- hook (hook)
- grk (gurken)
- Rab2 (Rab2)
- Rab1 (Rab1)
- Egfr (Epidermal growth factor receptor)
- Rab8 (Rab8)
- Rab11 (Rab11)
- Rab7 (Rab7)
- N (Notch)
- pcs (parcas)

Gene list: regulation of Rab protein signal transduction (GO:0032483)
